Compound: LISINOPRIL
Species: Homo sapiens
Database: Probes & Drugs

Targets (4):
- ACE (angiotensin I converting enzyme): inhibitor; biochemical pActivity 9.4; cellular pActivity 8.62; drug target
- LMNA (lamin A/C): biochemical pActivity 9.0
- REN1: inhibitor
- TSHR (thyroid stimulating hormone receptor): biochemical pActivity 5.1
